Organism: Mus musculus
Source: CellMarker 2.0
Tissue: Brain
Condition: normal

Marker genes (71):
- Abca9 (ATP-binding cassette, sub-family A member 9): single-cell sequencing (PMID 29545511)
- Ace (angiotensin I converting enzyme): experiment (PMID 31061494)
- Adgre1 (adhesion G protein-coupled receptor E1): reported as Emr1, F4/80; experiment (PMID 32892753); single-cell sequencing (PMID 29545511)
- Aoah (acyloxyacyl hydrolase): single-cell sequencing (PMID 29545511)
- Apoe (apolipoprotein E): experiment (PMID 35025109); single-cell sequencing (PMID 29545511)
- Arhgap15 (Rho GTPase activating protein 15): single-cell sequencing (PMID 29545511)
- Bank1 (B cell scaffold protein with ankyrin repeats 1): single-cell sequencing (PMID 29545511)
- C1qa (complement component 1, q subcomponent, alpha polypeptide): experiment (PMID 31061494)
- Ccr1 (C-C motif chemokine receptor 1): experiment (PMID 30471926)
- Ccr2 (C-C motif chemokine receptor 2): experiment (PMID 34551293, 35149686)
- Cd163 (CD163 antigen): experiment (PMID 30971251)
- Cd68 (CD68 antigen): experiment (PMID 32802194, 35379934)
- Cd84 (CD84 antigen): single-cell sequencing (PMID 29545511)
- Cfh (complement component factor h): single-cell sequencing (PMID 29545511)
- Cmah (cytidine monophospho-N-acetylneuraminic acid hydroxylase): single-cell sequencing (PMID 29545511)
- Colec12 (collectin sub-family member 12): single-cell sequencing (PMID 29545511)
- Csf1r (colony stimulating factor 1 receptor): single-cell sequencing (PMID 29545511)
- Ctsb (cathepsin B): single-cell sequencing (PMID 29545511)
- Dab2 (disabled 2, mitogen-responsive phosphoprotein): experiment (PMID 30471926, 35149686); single-cell sequencing (PMID 29545511)
- Dclre1c (DNA cross-link repair 1C): single-cell sequencing (PMID 29545511)
- Ddx60 (DExD/H box helicase 60): single-cell sequencing (PMID 29545511)
- Dock2 (dedicator of cyto-kinesis 2): experiment (PMID 29545511); single-cell sequencing (PMID 29545511)
- Dock8 (dedicator of cytokinesis 8): single-cell sequencing (PMID 29545511)
- Ehd4 (EH-domain containing 4): single-cell sequencing (PMID 29545511)
- F13a1 (coagulation factor XIII, A1 subunit): experiment (PMID 30471926, 34551293, 34598318, 35149686); single-cell sequencing (PMID 29545511)
- F40: experiment (PMID 30606613)
- Fcgr1 (Fc receptor, IgG, high affinity I): reported as CD64; experiment (PMID 33031383)
- Fli1 (Fli1 proto-oncogene, ETS transcription factor): single-cell sequencing (PMID 29545511)
- Fyb1 (FYN binding protein 1): single-cell sequencing (PMID 29545511)
- Gas6 (growth arrest specific 6): single-cell sequencing (PMID 29545511)
- H2-Aa (histocompatibility 2, class II antigen A, alpha): experiment (PMID 35149686)
- Hpgds (hematopoietic prostaglandin D synthase): single-cell sequencing (PMID 29545511)
- Iba-1: experiment (PMID 32802194, 34836962)
- Iba1 (induction of brown adipocytes 1): experiment (PMID 33272299)
- Ikzf1 (IKAROS family zinc finger 1): single-cell sequencing (PMID 29545511)
- Inpp5d (inositol polyphosphate-5-phosphatase D): single-cell sequencing (PMID 29545511)
- Itgam (integrin alpha M): experiment (PMID 33031383)
- Itgax (integrin alpha X): experiment (PMID 35025109)
- Lgmn (legumain): single-cell sequencing (PMID 29545511)
- Lrmda (leucine rich melanocyte differentiation associated): reported as 1700112E06Rik; single-cell sequencing (PMID 29545511)
- Lyn (Lyn proto-oncogene, Src family tyrosine kinase): single-cell sequencing (PMID 29545511)
- Lyve1 (lymphatic vessel endothelial hyaluronan receptor 1): experiment (PMID 34321664, 35149686)
- Lyz2 (lysozyme 2): experiment (PMID 35025109)
- MAC2: experiment (PMID 35025109)
- Maf (MAF bZIP transcription factor): single-cell sequencing (PMID 29545511)
- Mertk (MER proto-oncogene tyrosine kinase): experiment (PMID 30679343)
- Mgl2 (macrophage galactose N-acetyl-galactosamine specific lectin 2): experiment (PMID 30471926, 34488832, 35149686)
- MHCII: experiment (PMID 33031383)
- Mrc1 (mannose receptor, C type 1): experiment (PMID 30471926, 31411560, 35149686); single-cell sequencing (PMID 29545511)
- Ms4a7 (membrane-spanning 4-domains, subfamily A, member 7): experiment (PMID 31411560)
- P2rx7 (purinergic receptor P2X, ligand-gated ion channel, 7): single-cell sequencing (PMID 29545511)
- P2ry12 (purinergic receptor P2Y, G-protein coupled 12): single-cell sequencing (PMID 29545511)
- Pik3ap1 (phosphoinositide-3-kinase adaptor protein 1): single-cell sequencing (PMID 29545511)
- Pnpla7 (patatin-like phospholipase domain containing 7): single-cell sequencing (PMID 29545511)
- Rbm47 (RNA binding motif protein 47): single-cell sequencing (PMID 29545511)
- Rbpj (recombination signal binding protein for immunoglobulin kappa J region): single-cell sequencing (PMID 29545511)
- Rreb1 (ras responsive element binding protein 1): single-cell sequencing (PMID 29545511)
- Runx1 (runt related transcription factor 1): single-cell sequencing (PMID 29545511)
- Sirpa (signal-regulatory protein alpha): single-cell sequencing (PMID 29545511)
- Slc9a9 (solute carrier family 9 (sodium/hydrogen exchanger), member 9): single-cell sequencing (PMID 29545511)
- Snx2 (sorting nexin 2): single-cell sequencing (PMID 29545511)
- Stab1 (stabilin 1): single-cell sequencing (PMID 29545511)
- Stard8 (StAR related lipid transfer domain containing 8): single-cell sequencing (PMID 29545511)
- Tbxas1 (thromboxane A synthase 1, platelet): single-cell sequencing (PMID 29545511)
- Tgfbr2 (transforming growth factor, beta receptor II): single-cell sequencing (PMID 29545511)
- Tnfaip8 (tumor necrosis factor, alpha-induced protein 8): single-cell sequencing (PMID 29545511)
- Tnfrsf11a (tumor necrosis factor receptor superfamily, member 11a, NFKB activator): single-cell sequencing (PMID 29545511)
- Unc93b1 (unc-93 homolog B1, TLR signaling regulator): single-cell sequencing (PMID 29545511)
- Wdfy4 (WD repeat and FYVE domain containing 4): single-cell sequencing (PMID 29545511)
- Zfp120 (zinc finger protein 120): reported as F80; experiment (PMID 30606613)
- Zfp710 (zinc finger protein 710): single-cell sequencing (PMID 29545511)

Cell type: Macrophage, Brain
Cell Ontology: CL:0000235
Papers: Single-cell profiling of the developing mouse brain and spinal cord with split-pool barcoding. Science (New York, N.Y.) 2018 (PMID 29545511) | Single-Cell RNA Sequencing of Microglia throughout the Mouse Lifespan and in the Injured Brain Reveals Complex Cell-State Changes. Immunity 2019 (PMID 30471926) | Developmental heterogeneity of microglia and brain myeloid cells revealed by deep single-cell RNA sequencing. Neuron 2019 (PMID 30606613) | Single-cell profiling identifies myeloid cell subsets with distinct fates during neuroinflammation. Science (New York, N.Y.) 2019 (PMID 30679343) | Transiently proliferating perivascular microglia harbor M1 type and precede cerebrovascular changes in a chronic hypertension model. Journal of neuroinflammation 2019 (PMID 30971251) | A single-cell atlas of mouse brain macrophages reveals unique transcriptional identities shaped by ontogeny and tissue environment. Nature neuroscience 2019 (PMID 31061494) | C3aR signaling and gliosis in response to neurodevelopmental damage in the cerebellum. Journal of neuroinflammation 2019 (PMID 31272467) | Molecular and anatomical organization of the dorsal raphe nucleus. eLife 2019 (PMID 31411560)
